# SLC39A11

Organism: Homo sapiens
Source: miEAA, miRTarBase mature

microRNAs (53):
- hsa-miR-6081
- hsa-miR-4779
- hsa-miR-3180
- hsa-miR-623
- hsa-miR-148b-3p
- hsa-miR-3196
- hsa-miR-3667-3p
- hsa-miR-6832-3p
- hsa-miR-4722-5p
- hsa-miR-761
- hsa-miR-3180-3p
- hsa-miR-423-5p
- hsa-miR-762
- hsa-miR-6882-3p
- hsa-miR-3620-5p
- hsa-miR-4291
- hsa-miR-4675
- hsa-miR-1248
- hsa-miR-204-5p
- hsa-miR-3184-5p
- hsa-miR-4297
- hsa-miR-4662a-5p
- hsa-miR-1237-3p
- hsa-miR-4492
- hsa-miR-124-3p
- hsa-miR-4519
- hsa-miR-6787-3p
- hsa-miR-6165
- hsa-miR-128-3p
- hsa-miR-8082
- hsa-miR-6816-5p
- hsa-miR-4652-3p
- hsa-miR-3134
- hsa-miR-5001-5p
- hsa-miR-211-5p
- hsa-miR-6829-5p
- hsa-miR-4755-5p
- hsa-miR-6868-3p
- hsa-miR-3619-5p
- hsa-miR-922
- hsa-miR-6734-3p
- hsa-miR-4534
- hsa-miR-1587
- hsa-miR-4656
- hsa-miR-4741
- hsa-miR-4743-3p
- hsa-miR-7-5p
- hsa-miR-5006-3p
- hsa-miR-378g
- hsa-miR-375-3p
- hsa-miR-5581-5p
- hsa-miR-4498
- hsa-miR-214-3p
